Organism: Homo sapiens
Source: Harmonizome dataset GO Biological Process Annotations 2025
Set type: biological process
Association: gene-biological process associations from curated gene annotations
Measurement: association by literature curation

Genes (38):
- SOD2 (superoxide dismutase 2)
- RNASE1 (ribonuclease A family member 1, pancreatic)
- CYGB (cytoglobin)
- NOXA1 (NADPH oxidase activator 1)
- ALOX12 (arachidonate 12-lipoxygenase, 12S type)
- NOX3 (NADPH oxidase 3)
- NOX5 (NADPH oxidase 5)
- NANOS3 (nanos C2HC-type zinc finger 3)
- NCF2 (neutrophil cytosolic factor 2)
- TAFA4 (TAFA chemokine like family member 4)
- PRDX2 (peroxiredoxin 2)
- CYBB (cytochrome b-245 beta chain)
- APOA4 (apolipoprotein A4)
- PRDX1 (peroxiredoxin 1)
- SH3PXD2A (SH3 and PX domains 2A)
- CCS (copper chaperone for superoxide dismutase)
- CYB5R4 (cytochrome b5 reductase 4)
- NQO1 (NAD(P)H quinone dehydrogenase 1)
- ATP7A (ATPase copper transporting alpha)
- PARK7 (Parkinsonism associated deglycase)
- AIFM2 (AIF family member 2, ferroptosis suppressor)
- NOX1 (NADPH oxidase 1)
- SOD1 (superoxide dismutase 1)
- CYBA (cytochrome b-245 alpha chain)
- NRROS (negative regulator of reactive oxygen species)
- RAC2 (Rac family small GTPase 2)
- NCF1 (neutrophil cytosolic factor 1)
- MB (myoglobin)
- NANOS2 (nanos C2HC-type zinc finger 2)
- NOX4 (NADPH oxidase 4)
- DUOX1 (dual oxidase 1)
- PREX1 (phosphatidylinositol-3,4,5-trisphosphate dependent Rac exchange factor 1)
- DUOX2 (dual oxidase 2)
- NCF4 (neutrophil cytosolic factor 4)
- SOD3 (superoxide dismutase 3)
- MT3 (metallothionein 3)
- SH3PXD2B (SH3 and PX domains 2B)
- NOXO1 (NADPH oxidase organizer 1)

Gene set: superoxide metabolic process
The chemical reactions and pathways involving superoxide, the superoxide anion O2- (superoxide free radical), or any compound containing this species. (Gene Ontology, GO_0006801)
Link: http://amigo.geneontology.org/amigo/term/GO:0006801
